microRNA set: HOOK3
Species: Homo sapiens
Database: miEAA, miRTarBase mature

microRNAs (177):
hsa-let-7d-3p, hsa-let-7e-3p, hsa-miR-106a-5p, hsa-miR-106b-5p, hsa-miR-1224-3p, hsa-miR-1234-3p, hsa-miR-1245a, hsa-miR-1247-3p, hsa-miR-1273c, hsa-miR-1273h-5p, hsa-miR-1289, hsa-miR-129-5p, hsa-miR-1304-3p, hsa-miR-1307-3p, hsa-miR-132-3p, hsa-miR-134-3p, hsa-miR-143-3p, hsa-miR-149-3p, hsa-miR-150-5p, hsa-miR-17-3p, hsa-miR-17-5p, hsa-miR-181a-3p, hsa-miR-181a-5p, hsa-miR-1827, hsa-miR-186-3p,
hsa-miR-1910-3p, hsa-miR-192-5p, hsa-miR-204-3p, hsa-miR-2052, hsa-miR-20a-5p, hsa-miR-20b-5p, hsa-miR-2115-5p, hsa-miR-212-3p, hsa-miR-219b-3p, hsa-miR-24-3p, hsa-miR-2467-3p, hsa-miR-25-5p, hsa-miR-2681-5p, hsa-miR-27b-5p, hsa-miR-302a-3p, hsa-miR-302b-3p, hsa-miR-302c-3p, hsa-miR-302d-3p, hsa-miR-302e, hsa-miR-302f, hsa-miR-30b-3p, hsa-miR-3136-3p, hsa-miR-3178, hsa-miR-3192-5p, hsa-miR-3198,
hsa-miR-326, hsa-miR-330-5p, hsa-miR-3529-3p, hsa-miR-3612, hsa-miR-3613-3p, hsa-miR-3664-3p, hsa-miR-3664-5p, hsa-miR-3683, hsa-miR-3689a-3p, hsa-miR-3689b-3p, hsa-miR-3689c, hsa-miR-371a-5p, hsa-miR-371b-5p, hsa-miR-372-3p, hsa-miR-372-5p, hsa-miR-373-3p, hsa-miR-373-5p, hsa-miR-378a-5p, hsa-miR-383-3p, hsa-miR-3929, hsa-miR-4284, hsa-miR-4294, hsa-miR-4305, hsa-miR-4309, hsa-miR-4314,
hsa-miR-4327, hsa-miR-4433a-3p, hsa-miR-4478, hsa-miR-4486, hsa-miR-4505, hsa-miR-4508, hsa-miR-452-5p, hsa-miR-4534, hsa-miR-4537, hsa-miR-4638-5p, hsa-miR-4639-3p, hsa-miR-4646-5p, hsa-miR-4649-3p, hsa-miR-4662a-5p, hsa-miR-4676-3p, hsa-miR-4695-5p, hsa-miR-4708-5p, hsa-miR-4712-5p, hsa-miR-4722-5p, hsa-miR-4728-5p, hsa-miR-4731-5p, hsa-miR-4768-3p, hsa-miR-4770, hsa-miR-4777-5p, hsa-miR-485-5p,
hsa-miR-5089-5p, hsa-miR-510-3p, hsa-miR-510-5p, hsa-miR-512-3p, hsa-miR-512-5p, hsa-miR-514a-5p, hsa-miR-518a-5p, hsa-miR-518d-5p, hsa-miR-518e-5p, hsa-miR-518f-5p, hsa-miR-519a-5p, hsa-miR-519b-5p, hsa-miR-519c-5p, hsa-miR-519d-3p, hsa-miR-520a-3p, hsa-miR-520b-3p, hsa-miR-520c-3p, hsa-miR-520c-5p, hsa-miR-520d-3p, hsa-miR-520e-3p, hsa-miR-520g-3p, hsa-miR-520h, hsa-miR-522-5p, hsa-miR-523-5p, hsa-miR-526a-5p,
hsa-miR-526b-3p, hsa-miR-527, hsa-miR-541-3p, hsa-miR-556-5p, hsa-miR-5585-5p, hsa-miR-5586-5p, hsa-miR-5589-5p, hsa-miR-5692a, hsa-miR-578, hsa-miR-5787, hsa-miR-6088, hsa-miR-615-3p, hsa-miR-616-5p, hsa-miR-619-5p, hsa-miR-640, hsa-miR-6499-3p, hsa-miR-650, hsa-miR-6506-5p, hsa-miR-6511a-5p, hsa-miR-6513-3p, hsa-miR-6514-5p, hsa-miR-663b, hsa-miR-665, hsa-miR-6778-3p, hsa-miR-6779-5p,
hsa-miR-6780a-5p, hsa-miR-6785-5p, hsa-miR-6787-3p, hsa-miR-6790-3p, hsa-miR-6794-3p, hsa-miR-6799-5p, hsa-miR-6806-5p, hsa-miR-6808-5p, hsa-miR-6821-3p, hsa-miR-6844, hsa-miR-6883-5p, hsa-miR-6884-5p, hsa-miR-6893-5p, hsa-miR-7106-5p, hsa-miR-7107-5p, hsa-miR-7108-5p, hsa-miR-7114-5p, hsa-miR-7155-3p, hsa-miR-7160-5p, hsa-miR-770-5p, hsa-miR-7977, hsa-miR-8055, hsa-miR-8079, hsa-miR-8082, hsa-miR-892c-3p,
hsa-miR-93-5p, hsa-miR-940
